# glucuronylgalactosylproteoglycan 4-beta-N-acetylgalactosaminyltransferase activity

Organism: Danio rerio
Source: Gene Ontology annotations
Aspect: molecular function
Evidence codes: IEA electronic annotation

Catalysis of the reaction: D-glucuronyl-1,3-beta-D-galactosylproteoglycan + UDP-N-acetylgalactosamine = N-acetyl-D-galactosaminyl-1,4-beta-D-glucuronyl-1,3-beta-D-galactosylproteoglycan + UDP.

Genes annotated directly (2):
- csgalnact1a (chondroitin sulfate N-acetylgalactosaminyltransferase 1a): enables, IEA
- csgalnact2 (chondroitin sulfate N-acetylgalactosaminyltransferase 2): enables, IEA

Identifier: GO:0047237
Synonyms: glucuronylgalactosylproteoglycan beta-1,4-N-acetylgalactosaminyltransferase activity; N-acetylgalactosaminyltransferase I activity
Parent terms: is a acetylgalactosaminyltransferase activity
